GO term: acyltransferase activity, acyl groups converted into alkyl on transfer
Species: Gallus gallus
Database: Gene Ontology annotations
Description: Catalysis of the transfer of an acyl group from one compound (donor) to another (acceptor), with the acyl group being converted into alkyl on transfer.
Identifier: GO:0046912
Synonyms: acyltransferase, acyl groups converted into alkyl on transfer; transferase activity, transferring acyl groups, acyl groups converted into alkyl on transfer
Parent terms: is a acyltransferase activity
Child terms with annotated genes: ATP citrate synthase activity (1); hydroxymethylglutaryl-CoA synthase activity (2); malate synthase activity (1); citrate synthase activity (1)
Aspect: molecular function
Evidence codes: IEA electronic annotation

Genes annotated directly (2):
- ACLY (ATP citrate lyase): enables, IEA
- CS (citrate synthase): enables, IEA

Further genes annotated to more specific terms (3):
- A0A8V0XPS2
- HMGCS1 (3-hydroxy-3-methylglutaryl-CoA synthase 1)
- HMGCS2 (3-hydroxy-3-methylglutaryl-CoA synthase 2)
